# phosphatidylcholine-retinol O-acyltransferase activity

Organism: Danio rerio
Source: ZFIN single-gene phenotypes, by affected structure or process
Aspect: molecular function

Catalysis of the reaction: a 1,2-diacyl-sn-glycero-3-phosphocholine + all-trans-retinol--[retinol-binding protein] = a 2-acyl-sn-glycero-3-phosphocholine + an all-trans-retinyl ester + apo--[retinol-binding protein]. Recognizes the substrate both in free form and when bound to cellular-retinol-binding-protein, but has higher affinity for the bound form.

Genes whose perturbation gives this phenotype (1):
- lratb.1 (lecithin retinol acyltransferase b, tandem duplicate 1): (disrupted) AB/TL + MO1-lratb.1 ZDB-PUB-061116-13

Identifier: GO:0047173
Parent terms: is a acyltransferase activity, transferring groups other than amino-acyl groups
